Disease: mitochondrial complex IV deficiency nuclear type 12
Species: Xenopus laevis
Database: Alliance of Genome Resources disease annotations
Description: A COX deficiency, benign infantile mitochondrial myopathy that has material basis in homozygous mutation in the PET100 gene on chromosome 19p13.2.
Identifier: DOID:0070498
Synonyms: MC4DN12; PET100-RELATED CONDITION
Parent terms: is a autosomal recessive disease; is a COX deficiency, benign infantile mitochondrial myopathy
Evidence codes: IEA electronic annotation

Associated genes (1):
- pet100.L (PET100 homolog L homeolog): implicated via orthology, IEA based on PET100 (Hsa)
